# Liver Abscess

Organism: Mus musculus
Source: Rat Genome Database disease ontology annotations
Evidence codes: IMP mutant phenotype

Solitary or multiple collections of PUS within the liver as a result of infection by bacteria, protozoa, or other agents.

Genes annotated directly (1):
- Trem1 (triggering receptor expressed on myeloid cells 1): severity, IMP PMID:24396044

Further genes annotated to more specific terms (5):
- H2-Eb1 (histocompatibility 2, class II antigen E beta)
- Il23a (interleukin 23, alpha subunit p19)
- Tnf (tumor necrosis factor)
- H2-Ab1 (histocompatibility 2, class II antigen A, beta 1)
- Il2 (interleukin 2)

Identifier: DOID:9002668
Synonyms: Hepatic Abscess
Parent terms: is a liver disease; is a Abdominal Abscess
Child terms with annotated genes: Amebic Liver Abscess (5)
